Organism: Xenopus tropicalis
Source: Gene Ontology annotations
Aspect: cellular component
Evidence codes: IEA electronic annotation

Genes annotated directly (2):
- eef1d: part of, IEA
- eef1b2: part of, IEA

GO term: eukaryotic translation elongation factor 1 complex
A multisubunit nucleotide exchange complex that binds GTP and aminoacyl-tRNAs, and catalyzes their codon-dependent placement at the A-site of the ribosome. In humans, the complex is composed of four subunits, alpha, beta, delta and gamma.
Identifier: GO:0005853
Parent terms: is a protein-containing complex; part of cytoplasm
